high-density lipoprotein particle clearance
Xenopus tropicalis, Gene Ontology annotations

The process in which a high-density lipoprotein particle is removed from the blood via receptor-mediated endocytosis and its constituent parts degraded.

Identifier: GO:0034384
Synonyms: HDL clearance
Parent terms: is a plasma lipoprotein particle clearance
Aspect: biological process
Evidence codes: IBA biological aspect of ancestor

Genes annotated directly (1):
- apom (apolipoprotein M): involved in, IBA
